Chromosome 10 trisomy 10p
Homo sapiens, Enrichr library Rare Diseases AutoRIF ARCHS4 Predictions

Set type: genes associated with a disease
Resource: https://amp.pharm.mssm.edu/geneshot/

Genes (200):
PTPRE, LAMP1, ARPC4, ELF4, LY86, FMNL1, THEMIS2, ARHGDIB, CSN2, IGSF6, GNAI2, TYROBP, TMEM71, PLA2G7, C3AR1, CSF1R, ITPK1, GNB2, DENND4B, FCER1G, PPP3R1, FPR3, ABCD1, MPP1, CD86,
PLEKHO2, ADCY7, HCK, STX11, HLA-E, ATP6V1B2, SELPLG, CSN1S1, EHBP1L1, APOBR, ISY1-RAB43, RNH1, KIAA0930, PRKCB, MAPKAPK2, TALDO1, GRB2, PRKACA, ATP6V0C, ACP5, RELT, LILRB2, CSN3, SAMHD1, KCNAB2,
ARHGAP27, ANXA11, IL10RA, CCND3, CHST11, CYBA, PLEKHM2, CD14, CTSD, WAS, EVI2A, PLBD1, TBXAS1, DNAJC5, ARRB2, ATP6AP1, STAT5B, LCP1, FABP3, CREG1, SIRPA, VASP, EFHD2, OGDH, C5AR1,
LRRC25, PTK2B, EMP3, HEXB, PDE4A, STK40, TPP1, TNFSF13, ARHGAP30, AOAH, FGR, LALBA, LSP1, RASSF5, ABR, NAPA, MYO9B, GM2A, TOM1, CTSB, FCGRT, NCF2, TCIRG1, PILRA, NUCB1,
DNM2, CHRDL2, LAPTM5, TMEM127, PIK3R5, AP5B1, CD300LB, LY96, DGKZ, OGFR, ITGAM, RNASE6, RAB35, NLRC4, PTPN6, SQOR, MPEG1, RHOG, WDTC1, CAPZB, MAN2B1, DOCK2, TWF2, TGFB1, ATP6V0D1,
EMILIN2, NCF4, ARHGEF2, LGALS9, CSN1S2AP, CCR5, PPM1M, GRN, RPS6KA1, ADA2, CCR1, CAPG, CD53, UNC13D, LYNX1, USF2, DPP7, RXRA, HPCAL1, WBP2, BTN1A1, SUN2, RIN3, RAB5C, CYBB,
CD4, ARPC1B, PLCB2, CD68, OSCAR, CTSZ, STAT5A, HK3, DAZAP2, SPI1, STXBP2, VAV1, HCLS1, IKBKG, NRROS, PARVG, MGAT1, OAZ1, MAPKAPK3, COTL1, NCKAP1L, TSC22D4, VSIR, PPP1R9B, PICALM,
SIGLEC9, FERMT3, TNFRSF1B, AIF1, ITGAX, ARAP1, GRINA, CD84, KIAA0513, PRKCD, LILRB3, CAMTA2, IFI30, PNPLA6, SH3BP1, GAS7, NINJ1, GRK6, NPL, CTSS, SLC15A3, CYTH4, GPSM3, GRK2, TOLLIP
